# BL1164 (SNIP1)

Organism: Homo sapiens
Source: Harmonizome dataset NURSA Protein Complexes
Set type: protein complex
Association: protein-protein complex associations by identification of protein in complex recovered using IP-MS
Measurement: protein complex by immuno-precipitation followed by mass spectrometry

Genes (189):
SAR1B CDSN PUF60 XPO4 VPS13B YARS1 DSG1 RFC4 HIRA MYBBP1A GATAD2A ACTC1 RUVBL1 RPL15 TPR DDX5 RPS4X TARDBP GOLGA1 YBX1 RPL29 TOP1 HNRNPM MTREX BCAS2
SUPT16H MTA2 NUCLEOLIN MKI67 TUBB4B EXOSC1 RPL13 XPOT UCKL1 HSPA9 H2AC18 VIM PGK1 EBNA1BP2 LDHB ZNF692 PDCD11 JUP NAT10 HNRNPR RPL11 CHD4 RPL18 RCOR1 NOL7
NACA PFKM H1-1 RBMXL1 SRGAP2 GATAD2B RPL7A SEPTIN2 H2AC8 ZCCHC8 SF3B2 RPL27A LMNA HDAC1 DDX21 STXBP4 SF3B1 DDB1 SET ENAH KIF23 RPS6 RPS3 CCT2 TOP2A
DDX17 SF3A1 DKC1 TOP2B RRP1 HSPA8 WRNIP1 TUBA3E HSPA5 HSP90AA1 RPL6 TRIP4 NMNAT1 DHX9 NPM1 PNMA3 RPL10 POGLUT2 CABIN1 EXOSC6 THAP12 RPS18 U2SURP NOP56 DCD
PFKP HNRNPU RBBP7 LDHA RPL3 EIF4E2 HRNR ILF3 HSPA6 TCOF1 POLR1G TUBA1B RPL18P4 DDX24 RPL13A RPLP0 H1-3 TOP1MT WDR5 HNRNPH2 UBN2 RAN RPL7 ASCC3 SF3B3
PWP2 WDR36 RPLP2 MMAB RPL8 RPL18A RPL10A HNRNPA1 DYNC1H1 TBL3 TUBB RPS11 EVL RBM39 RPL19 H2BC10 SMARCE1 YWHAZ MDC1 CSTA TRIM28 DIDO1 UBA1 RPS8 SRP14
PKM IRF2BP2 PARP1 NOP58 EEF2 HSPB1 RANBP2 TERF2IP ZNF574 ALDOA IPO7 RBM10 ACTB RBM15 ALYREF SNRPA1 CPSF6 VASP PFKL CDC5L GAPDH NUMA1 NOLC1 RFC5 HSP90AB1
CFAP96 HSPA1B EXOSC9 FASN HSPA1L RPS9 ENO1 LEFTY2 SEPTIN9 SNRPB2 KDM1A DHX15 RUVBL2 EXOSC10
